prospore membrane
Homo sapiens, Harmonizome dataset COMPARTMENTS Text-mining Protein Localization Evidence Scores

The prospore membrane is a double-membraned structure that extends from the cytoplasmic face of the spindle pole bodies to encompass the spindle pole bodies and the four nuclear lobes that are formed during meiosis. It helps isolate the meiotic nuclei from the cytoplasm during spore formation and serves as a foundation for the formation of the spore walls. An example of this component is found in Schizosaccharomyces pombe. (Gene Ontology, GO_0005628)

Set type: cellular component
Association: protein-cellular component associations from automated text-mining of biomedical literature
Measurement: association by text-mining

Genes (54):
- PLEKHG4 (pleckstrin homology and RhoGEF domain containing G4)
- HEYL (hes related family bHLH transcription factor with YRPW motif like)
- PRSS30P (serine protease 30, pseudogene)
- SEPTIN5 (septin 5)
- HEY2 (hes related family bHLH transcription factor with YRPW motif 2)
- MND1 (meiotic nuclear divisions 1)
- CTDSPL (CTD small phosphatase like)
- ADGRL4 (adhesion G protein-coupled receptor L4)
- MEI1 (meiotic double-stranded break formation protein 1)
- MOCS2 (molybdenum cofactor synthesis 2)
- UGT1A6 (UDP glucuronosyltransferase family 1 member A6)
- TES (testin LIM domain protein)
- PI3 (peptidase inhibitor 3)
- FAP (fibroblast activation protein alpha)
- SLC35A2 (solute carrier family 35 member A2)
- CMAS (cytidine monophosphate N-acetylneuraminic acid synthetase)
- MMP20 (matrix metallopeptidase 20)
- UGT2B7 (UDP glucuronosyltransferase family 2 member B7)
- UGT1A9 (UDP glucuronosyltransferase family 1 member A9)
- WDR20 (WD repeat domain 20)
- NSF (N-ethylmaleimide sensitive factor, vesicle fusing ATPase)
- CLPX (caseinolytic mitochondrial matrix peptidase chaperone subunit X)
- STAM (signal transducing adaptor molecule)
- SSPN (sarcospan)
- FZR1 (fizzy and cell division cycle 20 related 1)
- LEP (leptin)
- SEC63 (SEC63 protein translocation regulator)
- RIMS1 (regulating synaptic membrane exocytosis 1)
- EXOC6 (exocyst complex component 6)
- EIF5A (eukaryotic translation initiation factor 5A)
- EXOC7 (exocyst complex component 7)
- CRYGD (crystallin gamma D)
- SIL1 (SIL1 nucleotide exchange factor)
- FDPS (farnesyl diphosphate synthase)
- AOC3 (amine oxidase copper containing 3)
- CLPP (caseinolytic mitochondrial matrix peptidase proteolytic subunit)
- UGT1A3 (UDP glucuronosyltransferase family 1 member A3)
- SRI (sorcin)
- UGT1A4 (UDP glucuronosyltransferase family 1 member A4)
- UGT1A5 (UDP glucuronosyltransferase family 1 member A5)
- CDC14A (cell division cycle 14A)
- MTHFR (methylenetetrahydrofolate reductase)
- AMELX (amelogenin X-linked)
- NFIC (nuclear factor I C)
- UGT1A1 (UDP glucuronosyltransferase family 1 member A1)
- AMELY (amelogenin Y-linked)
- NFIX (nuclear factor I X)
- FST (follistatin)
- TPM3 (tropomyosin 3)
- BTK (Bruton tyrosine kinase)
- CYP7A1 (cytochrome P450 family 7 subfamily A member 1)
- ITGB1 (integrin subunit beta 1)
- CTSC (cathepsin C)
- PTCH1 (patched 1)
